Organism: Homo sapiens
Source: Harmonizome dataset CCLE Cell Line Gene Mutation Profiles
Set type: cell line
Association: gene-cell line associations by mutation of gene in cell line
Measurement: gene mutation by hybrid capture sequencing

Genes (203):
UBR5, NSD3, ARAF, EPHA4, NPR1, PTPRT, BMP2K, ULK1, SPTAN1, PAX3, MAP3K10, RXRA, MAP3K14, ELK1, CREB3L2, EPHA6, NEK3, DGKB, NKD2, MCM4, KAT6B, LRP1B, NF2, EDN1, CHRNA5,
ACVR1C, ILK, CNTN1, ERCC6, PATZ1, ADAMTS20, DNAH8, ACVR2A, MAML3, DAXX, MLLT3, PAXIP1, HGF, AGAP2, RPS6KB1, MAP2K6, ADGRG4, EPHB6, CDK18, RAPGEF2, ASPH, XPA, CARD11, TRIM33, CDKL4,
EML4, MTMR11, SMAD2, MYH11, GRIA3, SPEG, RIMS2, ECM1, TMEM123, NOTCH1, RPTOR, FN1, ALS2, VEGFC, FGF20, DVL1, TP53BP1, SMURF2, EP300, THBS3, FGFR1, ITGA10, NEK2, IKZF1, BIRC6,
ARID1A, HOXA11, DDR1, TP63, F8, EIF2AK4, MAML2, MED13L, CLK2, PRKDC, PDE4DIP, PIK3C2A, TTN, SPEN, ACACB, DYRK1A, IGFBP5, DST, ABI1, JARID2, COQ8A, DSTYK, NCAM1, EPHA3, ZNF384,
FGF4, TMPO, AKAP12, TGFBR2, SORL1, MAF, ADAM17, SLC45A3, OMD, CACNB2, EXT2, HNF1A, SEPTIN6, PRAME, CLTCL1, NLRP1, P4HB, PRKCE, RABEP1, MFSD2A, CIT, HORMAD1, TRIM37, DNMT1, TCF21,
TPO, USP6, BCR, PXDN, PKN3, MAPK8, PRKCA, PRRX1, PHF3, SNX19, CLK1, PLCG1, LRP6, EIF3A, AKAP9, SPRY2, AURKC, RBL1, HERC2, ASTN1, TAF1L, OBSCN, TACC3, NPRL2, PPM1E,
PAX5, TLK1, FGFR3, ROCK2, HAPLN1, AKAP6, STK31, SMAD7, ITK, TNFRSF9, RPGRIP1, ATP10A, CLK3, LTK, SIK1, HNRNPH1, ADAM28, EIF4A2, PLAG1, EGF, KLK7, RECQL4, NR1H2, ERBB3, HCK,
RPS6KL1, HMMR, ITPR2, LRP2, PGR, UNC79, MAP3K1, NRBP2, MAMDC4, EIF2B5, EPHB2, TP53, LATS2, STAT5A, PCM1, BUB1B, TCEA1, CDK11B, WNK4, TRPS1, MCM3AP, SRPK1, CUBN, EPHA5, MECOM,
CHD8, RBPJ, CASK

Gene list: NUGC3
Human gastric adenocarcinoma cell line established from a 72-year-old male. (BRENDA Tissue and Enzyme Source Ontology, BTO_0002597)
